# molybdopterin cofactor biosynthetic process

Organism: Xenopus laevis
Source: Gene Ontology annotations
Aspect: biological process
Evidence codes: IEA electronic annotation

The chemical reactions and pathways resulting in the formation of the molybdopterin cofactor (Moco), essential for the catalytic activity of some enzymes, e.g. sulfite oxidase, xanthine dehydrogenase, and aldehyde oxidase. The cofactor consists of a mononuclear molybdenum (Mo-molybdopterin) or tungsten ion (W-molybdopterin) coordinated by one or two molybdopterin ligands.

Genes annotated directly (2):
- gphn.L (gephyrin L homeolog): acts upstream of or within, IEA
- gphn.S (gephyrin S homeolog): acts upstream of or within, IEA

Further genes annotated to more specific terms (2):
mocs1.L mocs3.L

Identifier: GO:0032324
Synonyms: molybdopterin cofactor anabolism; molybdopterin cofactor synthesis
Parent terms: is a molybdopterin cofactor metabolic process; is a organophosphate biosynthetic process
Child terms with annotated genes: Mo-molybdopterin cofactor biosynthetic process (4)
